microRNA set: Early-Stage Breast Carcinoma
Species: Homo sapiens
Database: miEAA, HMDD precursor

microRNAs (10):
hsa-mir-15a, hsa-mir-155, hsa-mir-484, hsa-mir-107, hsa-mir-145, hsa-mir-19a, hsa-mir-139, hsa-mir-18a, hsa-mir-143, hsa-mir-425
